Organism: Arabidopsis thaliana
Source: Gene Ontology annotations
Aspect: molecular function
Evidence codes: IBA biological aspect of ancestor; IEA electronic annotation; IMP mutant phenotype

Genes annotated directly (1):
- ALDH12A1 (aldehyde dehydrogenase 12A1): enables, IMP PMID:11532180; IEA; IBA

GO term: L-glutamate gamma-semialdehyde dehydrogenase (NAD+) activity
L-glutamate 5-semialdehyde + NAD+ + H2O = L-glutamate + NADH + 2 H+.
Identifier: GO:0003842
Parent terms: is a aldehyde dehydrogenase (NAD+) activity
